Organism: Homo sapiens
Source: Orphanet rare diseases and associated genes

Associated genes (1):
- ACTN2 (actinin alpha 2): disease-causing germline mutation(s), PMID:38311799

Disease: Autosomal recessive ACTN2-related distal myopathy
Identifier: ORPHA:708129
Parent terms: is a Autosomal recessive distal myopathy
